positive regulation of protein phosphorylation (GO:0001934) (part 2 of 2)
Homo sapiens, miEAA, GO Annotations indirect mature

microRNAs, continued:
hsa-miR-4723-3p, hsa-miR-4723-5p, hsa-miR-4724-5p, hsa-miR-4725-3p, hsa-miR-4726-5p, hsa-miR-4728-3p, hsa-miR-4728-5p, hsa-miR-4729, hsa-miR-4731-3p, hsa-miR-4731-5p, hsa-miR-4732-5p, hsa-miR-4733-5p, hsa-miR-4735-3p, hsa-miR-4735-5p, hsa-miR-4736, hsa-miR-4738-3p, hsa-miR-4739, hsa-miR-4740-3p, hsa-miR-4741, hsa-miR-4742-3p, hsa-miR-4742-5p, hsa-miR-4743-3p, hsa-miR-4743-5p, hsa-miR-4744, hsa-miR-4745-5p,
hsa-miR-4746-3p, hsa-miR-4747-5p, hsa-miR-4748, hsa-miR-4749-3p, hsa-miR-4750-3p, hsa-miR-4751, hsa-miR-4753-3p, hsa-miR-4753-5p, hsa-miR-4755-3p, hsa-miR-4755-5p, hsa-miR-4756-3p, hsa-miR-4756-5p, hsa-miR-4757-3p, hsa-miR-4757-5p, hsa-miR-4758-3p, hsa-miR-4760-5p, hsa-miR-4761-5p, hsa-miR-4762-3p, hsa-miR-4762-5p, hsa-miR-4763-3p, hsa-miR-4764-5p, hsa-miR-4768-3p, hsa-miR-4768-5p, hsa-miR-4769-5p, hsa-miR-4772-3p,
hsa-miR-4773, hsa-miR-4776-3p, hsa-miR-4778-3p, hsa-miR-4778-5p, hsa-miR-4779, hsa-miR-4781-3p, hsa-miR-4781-5p, hsa-miR-4782-5p, hsa-miR-4783-3p, hsa-miR-4784, hsa-miR-4786-3p, hsa-miR-4786-5p, hsa-miR-4789-3p, hsa-miR-4789-5p, hsa-miR-4790-3p, hsa-miR-4790-5p, hsa-miR-4793-3p, hsa-miR-4793-5p, hsa-miR-4794, hsa-miR-4795-3p, hsa-miR-4795-5p, hsa-miR-4796-3p, hsa-miR-4797-5p, hsa-miR-4798-3p, hsa-miR-4799-3p,
hsa-miR-4799-5p, hsa-miR-4801, hsa-miR-4802-3p, hsa-miR-4803, hsa-miR-4804-3p, hsa-miR-483-3p, hsa-miR-483-5p, hsa-miR-484, hsa-miR-485-3p, hsa-miR-485-5p, hsa-miR-486-3p, hsa-miR-486-5p, hsa-miR-487b-3p, hsa-miR-488-3p, hsa-miR-488-5p, hsa-miR-489-3p, hsa-miR-490-3p, hsa-miR-490-5p, hsa-miR-491-3p, hsa-miR-491-5p, hsa-miR-493-5p, hsa-miR-494-3p, hsa-miR-495-3p, hsa-miR-496, hsa-miR-497-3p,
hsa-miR-497-5p, hsa-miR-498-5p, hsa-miR-4999-5p, hsa-miR-499a-5p, hsa-miR-499b-5p, hsa-miR-5000-3p, hsa-miR-5001-3p, hsa-miR-5001-5p, hsa-miR-5002-3p, hsa-miR-5003-3p, hsa-miR-5003-5p, hsa-miR-5006-3p, hsa-miR-5007-3p, hsa-miR-5008-3p, hsa-miR-5008-5p, hsa-miR-5009-3p, hsa-miR-500a-5p, hsa-miR-500b-3p, hsa-miR-500b-5p, hsa-miR-501-5p, hsa-miR-5010-3p, hsa-miR-5010-5p, hsa-miR-5011-5p, hsa-miR-502-5p, hsa-miR-503-5p,
hsa-miR-504-3p, hsa-miR-504-5p, hsa-miR-5047, hsa-miR-505-3p, hsa-miR-505-5p, hsa-miR-506-3p, hsa-miR-506-5p, hsa-miR-507, hsa-miR-508-5p, hsa-miR-5087, hsa-miR-5088-3p, hsa-miR-5088-5p, hsa-miR-509-3-5p, hsa-miR-509-3p, hsa-miR-509-5p, hsa-miR-5090, hsa-miR-5093, hsa-miR-510-3p, hsa-miR-510-5p, hsa-miR-5100, hsa-miR-511-3p, hsa-miR-511-5p, hsa-miR-512-3p, hsa-miR-512-5p, hsa-miR-513a-3p,
hsa-miR-513a-5p, hsa-miR-513b-5p, hsa-miR-513c-3p, hsa-miR-513c-5p, hsa-miR-514a-5p, hsa-miR-514b-5p, hsa-miR-515-3p, hsa-miR-515-5p, hsa-miR-516a-3p, hsa-miR-516b-3p, hsa-miR-516b-5p, hsa-miR-5186, hsa-miR-5187-3p, hsa-miR-5187-5p, hsa-miR-5189-5p, hsa-miR-518a-3p, hsa-miR-518b, hsa-miR-518c-3p, hsa-miR-518c-5p, hsa-miR-518d-3p, hsa-miR-518f-3p, hsa-miR-5192, hsa-miR-5193, hsa-miR-5194, hsa-miR-5195-3p,
hsa-miR-5196-3p, hsa-miR-5196-5p, hsa-miR-5197-3p, hsa-miR-5197-5p, hsa-miR-519a-3p, hsa-miR-519b-3p, hsa-miR-519c-3p, hsa-miR-519d-3p, hsa-miR-519d-5p, hsa-miR-519e-3p, hsa-miR-519e-5p, hsa-miR-520a-3p, hsa-miR-520a-5p, hsa-miR-520b-3p, hsa-miR-520c-3p, hsa-miR-520d-3p, hsa-miR-520d-5p, hsa-miR-520e-3p, hsa-miR-520g-3p, hsa-miR-520h, hsa-miR-522-3p, hsa-miR-524-5p, hsa-miR-525-3p, hsa-miR-525-5p, hsa-miR-526b-3p,
hsa-miR-526b-5p, hsa-miR-532-3p, hsa-miR-539-5p, hsa-miR-541-3p, hsa-miR-541-5p, hsa-miR-542-3p, hsa-miR-542-5p, hsa-miR-543, hsa-miR-544b, hsa-miR-545-3p, hsa-miR-545-5p, hsa-miR-548a-3p, hsa-miR-548a-5p, hsa-miR-548aa, hsa-miR-548ab, hsa-miR-548ac, hsa-miR-548ad-3p, hsa-miR-548ad-5p, hsa-miR-548ae-3p, hsa-miR-548ae-5p, hsa-miR-548ag, hsa-miR-548ah-3p, hsa-miR-548ah-5p, hsa-miR-548ai, hsa-miR-548aj-3p,
hsa-miR-548aj-5p, hsa-miR-548ak, hsa-miR-548am-3p, hsa-miR-548am-5p, hsa-miR-548an, hsa-miR-548ap-3p, hsa-miR-548ap-5p, hsa-miR-548aq-3p, hsa-miR-548aq-5p, hsa-miR-548ar-3p, hsa-miR-548ar-5p, hsa-miR-548as-3p, hsa-miR-548as-5p, hsa-miR-548at-3p, hsa-miR-548at-5p, hsa-miR-548au-5p, hsa-miR-548av-5p, hsa-miR-548aw, hsa-miR-548ay-3p, hsa-miR-548ay-5p, hsa-miR-548az-3p, hsa-miR-548az-5p, hsa-miR-548b-3p, hsa-miR-548b-5p, hsa-miR-548ba,
hsa-miR-548bb-3p, hsa-miR-548bb-5p, hsa-miR-548c-3p, hsa-miR-548c-5p, hsa-miR-548d-3p, hsa-miR-548d-5p, hsa-miR-548e-3p, hsa-miR-548e-5p, hsa-miR-548f-3p, hsa-miR-548f-5p, hsa-miR-548g-5p, hsa-miR-548h-3p, hsa-miR-548h-5p, hsa-miR-548i, hsa-miR-548j-3p, hsa-miR-548j-5p, hsa-miR-548k, hsa-miR-548l, hsa-miR-548m, hsa-miR-548n, hsa-miR-548o-3p, hsa-miR-548o-5p, hsa-miR-548p, hsa-miR-548q, hsa-miR-548s,
hsa-miR-548t-3p, hsa-miR-548t-5p, hsa-miR-548u, hsa-miR-548v, hsa-miR-548w, hsa-miR-548x-3p, hsa-miR-548x-5p, hsa-miR-548y, hsa-miR-548z, hsa-miR-550a-3p, hsa-miR-550b-2-5p, hsa-miR-551b-5p, hsa-miR-552-3p, hsa-miR-552-5p, hsa-miR-554, hsa-miR-556-5p, hsa-miR-557, hsa-miR-5571-5p, hsa-miR-5572, hsa-miR-558, hsa-miR-5580-5p, hsa-miR-5581-5p, hsa-miR-5582-3p, hsa-miR-5582-5p, hsa-miR-5583-3p,
hsa-miR-5584-3p, hsa-miR-5584-5p, hsa-miR-5586-3p, hsa-miR-5587-3p, hsa-miR-5587-5p, hsa-miR-5588-5p, hsa-miR-5589-3p, hsa-miR-5589-5p, hsa-miR-559, hsa-miR-5590-3p, hsa-miR-5590-5p, hsa-miR-5591-5p, hsa-miR-561-3p, hsa-miR-562, hsa-miR-563, hsa-miR-564, hsa-miR-567, hsa-miR-568, hsa-miR-5681a, hsa-miR-5681b, hsa-miR-5682, hsa-miR-5683, hsa-miR-5685, hsa-miR-5687, hsa-miR-5688,
hsa-miR-5689, hsa-miR-5690, hsa-miR-5691, hsa-miR-5692a, hsa-miR-5692b, hsa-miR-5692c, hsa-miR-5693, hsa-miR-5694, hsa-miR-5695, hsa-miR-5696, hsa-miR-5697, hsa-miR-5698, hsa-miR-5699-3p, hsa-miR-5699-5p, hsa-miR-570-3p, hsa-miR-570-5p, hsa-miR-5700, hsa-miR-5703, hsa-miR-5706, hsa-miR-572, hsa-miR-574-3p, hsa-miR-574-5p, hsa-miR-575, hsa-miR-576-3p, hsa-miR-576-5p,
hsa-miR-577, hsa-miR-578, hsa-miR-5787, hsa-miR-579-3p, hsa-miR-581, hsa-miR-582-3p, hsa-miR-582-5p, hsa-miR-583, hsa-miR-585-3p, hsa-miR-586, hsa-miR-588, hsa-miR-589-3p, hsa-miR-590-3p, hsa-miR-590-5p, hsa-miR-592, hsa-miR-593-3p, hsa-miR-593-5p, hsa-miR-597-3p, hsa-miR-598-5p, hsa-miR-599, hsa-miR-600, hsa-miR-602, hsa-miR-603, hsa-miR-604, hsa-miR-605-3p,
hsa-miR-605-5p, hsa-miR-6068, hsa-miR-6069, hsa-miR-607, hsa-miR-6070, hsa-miR-6072, hsa-miR-6073, hsa-miR-6074, hsa-miR-6077, hsa-miR-6078, hsa-miR-6079, hsa-miR-608, hsa-miR-6081, hsa-miR-6082, hsa-miR-6083, hsa-miR-6086, hsa-miR-6089, hsa-miR-609, hsa-miR-6090, hsa-miR-610, hsa-miR-612, hsa-miR-6124, hsa-miR-6126, hsa-miR-6127, hsa-miR-6128,
hsa-miR-6129, hsa-miR-613, hsa-miR-6130, hsa-miR-6132, hsa-miR-6133, hsa-miR-6134, hsa-miR-615-3p, hsa-miR-615-5p, hsa-miR-616-5p, hsa-miR-6165, hsa-miR-617, hsa-miR-618, hsa-miR-619-3p, hsa-miR-619-5p, hsa-miR-622, hsa-miR-623, hsa-miR-624-3p, hsa-miR-625-3p, hsa-miR-625-5p, hsa-miR-626, hsa-miR-627-3p, hsa-miR-627-5p, hsa-miR-628-5p, hsa-miR-629-5p, hsa-miR-630,
hsa-miR-633, hsa-miR-634, hsa-miR-636, hsa-miR-637, hsa-miR-638, hsa-miR-639, hsa-miR-640, hsa-miR-641, hsa-miR-642a-3p, hsa-miR-642a-5p, hsa-miR-642b-3p, hsa-miR-642b-5p, hsa-miR-644a, hsa-miR-645, hsa-miR-646, hsa-miR-647, hsa-miR-649, hsa-miR-6499-3p, hsa-miR-650, hsa-miR-6500-3p, hsa-miR-6500-5p, hsa-miR-6501-3p, hsa-miR-6501-5p, hsa-miR-6502-3p, hsa-miR-6503-3p,
hsa-miR-6503-5p, hsa-miR-6504-3p, hsa-miR-6504-5p, hsa-miR-6505-3p, hsa-miR-6505-5p, hsa-miR-6506-5p, hsa-miR-6507-3p, hsa-miR-6507-5p, hsa-miR-6508-3p, hsa-miR-651-3p, hsa-miR-6511a-3p, hsa-miR-6511a-5p, hsa-miR-6511b-3p, hsa-miR-6512-3p, hsa-miR-6513-3p, hsa-miR-6513-5p, hsa-miR-6514-3p, hsa-miR-6514-5p, hsa-miR-6515-3p, hsa-miR-6515-5p, hsa-miR-6516-3p, hsa-miR-6516-5p, hsa-miR-652-3p, hsa-miR-653-3p, hsa-miR-653-5p,
hsa-miR-654-3p, hsa-miR-654-5p, hsa-miR-655-3p, hsa-miR-655-5p, hsa-miR-656-3p, hsa-miR-656-5p, hsa-miR-657, hsa-miR-658, hsa-miR-660-3p, hsa-miR-661, hsa-miR-662, hsa-miR-663a, hsa-miR-663b, hsa-miR-664a-5p, hsa-miR-664b-3p, hsa-miR-665, hsa-miR-668-3p, hsa-miR-670-3p, hsa-miR-670-5p, hsa-miR-671-3p, hsa-miR-671-5p, hsa-miR-6715a-3p, hsa-miR-6715b-3p, hsa-miR-6715b-5p, hsa-miR-6716-5p,
hsa-miR-6720-5p, hsa-miR-6721-5p, hsa-miR-6722-3p, hsa-miR-6722-5p, hsa-miR-6726-5p, hsa-miR-6727-3p, hsa-miR-6728-3p, hsa-miR-6729-3p, hsa-miR-6729-5p, hsa-miR-6730-3p, hsa-miR-6730-5p, hsa-miR-6731-3p, hsa-miR-6731-5p, hsa-miR-6732-3p, hsa-miR-6732-5p, hsa-miR-6733-5p, hsa-miR-6734-3p, hsa-miR-6734-5p, hsa-miR-6735-3p, hsa-miR-6735-5p, hsa-miR-6736-3p, hsa-miR-6736-5p, hsa-miR-6737-3p, hsa-miR-6737-5p, hsa-miR-6738-5p,
hsa-miR-6739-3p, hsa-miR-6739-5p, hsa-miR-6740-5p, hsa-miR-6741-3p, hsa-miR-6742-3p, hsa-miR-6742-5p, hsa-miR-6744-3p, hsa-miR-6744-5p, hsa-miR-6745, hsa-miR-6746-3p, hsa-miR-6746-5p, hsa-miR-6747-3p, hsa-miR-6747-5p, hsa-miR-6748-3p, hsa-miR-6748-5p, hsa-miR-6749-3p, hsa-miR-6749-5p, hsa-miR-675-3p, hsa-miR-675-5p, hsa-miR-6750-5p, hsa-miR-6751-3p, hsa-miR-6751-5p, hsa-miR-6752-3p, hsa-miR-6752-5p, hsa-miR-6753-3p,
hsa-miR-6753-5p, hsa-miR-6754-5p, hsa-miR-6755-3p, hsa-miR-6756-3p, hsa-miR-6756-5p, hsa-miR-6757-5p, hsa-miR-6758-3p, hsa-miR-6758-5p, hsa-miR-6759-5p, hsa-miR-676-3p, hsa-miR-676-5p, hsa-miR-6760-5p, hsa-miR-6761-5p, hsa-miR-6762-3p, hsa-miR-6763-3p, hsa-miR-6763-5p, hsa-miR-6764-3p, hsa-miR-6765-3p, hsa-miR-6765-5p, hsa-miR-6766-5p, hsa-miR-6768-3p, hsa-miR-6768-5p, hsa-miR-6769a-5p, hsa-miR-6769b-3p, hsa-miR-6769b-5p,
hsa-miR-6770-3p, hsa-miR-6770-5p, hsa-miR-6771-3p, hsa-miR-6771-5p, hsa-miR-6772-3p, hsa-miR-6775-5p, hsa-miR-6776-5p, hsa-miR-6778-3p, hsa-miR-6778-5p, hsa-miR-6779-3p, hsa-miR-6779-5p, hsa-miR-6780a-3p, hsa-miR-6780a-5p, hsa-miR-6780b-5p, hsa-miR-6781-3p, hsa-miR-6782-5p, hsa-miR-6783-3p, hsa-miR-6783-5p, hsa-miR-6784-3p, hsa-miR-6784-5p, hsa-miR-6785-5p, hsa-miR-6786-5p, hsa-miR-6787-3p, hsa-miR-6787-5p, hsa-miR-6788-5p,
hsa-miR-6789-3p, hsa-miR-6790-3p, hsa-miR-6790-5p, hsa-miR-6791-3p, hsa-miR-6791-5p, hsa-miR-6792-3p, hsa-miR-6792-5p, hsa-miR-6793-3p, hsa-miR-6793-5p, hsa-miR-6794-3p, hsa-miR-6794-5p, hsa-miR-6795-5p, hsa-miR-6796-5p, hsa-miR-6797-5p, hsa-miR-6798-3p, hsa-miR-6798-5p, hsa-miR-6799-3p, hsa-miR-6799-5p, hsa-miR-6801-5p, hsa-miR-6802-3p, hsa-miR-6802-5p, hsa-miR-6803-3p, hsa-miR-6803-5p, hsa-miR-6804-3p, hsa-miR-6804-5p,
hsa-miR-6805-3p, hsa-miR-6805-5p, hsa-miR-6806-3p, hsa-miR-6807-3p, hsa-miR-6807-5p, hsa-miR-6808-5p, hsa-miR-6809-3p, hsa-miR-6809-5p, hsa-miR-6810-5p, hsa-miR-6811-3p, hsa-miR-6812-3p, hsa-miR-6812-5p, hsa-miR-6815-5p, hsa-miR-6816-5p, hsa-miR-6817-3p, hsa-miR-6818-3p, hsa-miR-6818-5p, hsa-miR-6819-3p, hsa-miR-6819-5p, hsa-miR-6820-3p, hsa-miR-6821-3p, hsa-miR-6822-5p, hsa-miR-6823-3p, hsa-miR-6823-5p, hsa-miR-6824-3p,
hsa-miR-6825-5p, hsa-miR-6826-3p, hsa-miR-6826-5p, hsa-miR-6827-3p, hsa-miR-6827-5p, hsa-miR-6828-3p, hsa-miR-6828-5p, hsa-miR-6829-3p, hsa-miR-6829-5p, hsa-miR-6830-3p, hsa-miR-6830-5p, hsa-miR-6831-5p, hsa-miR-6832-3p, hsa-miR-6832-5p, hsa-miR-6833-3p, hsa-miR-6834-5p, hsa-miR-6835-5p, hsa-miR-6836-3p, hsa-miR-6836-5p, hsa-miR-6838-5p, hsa-miR-6840-3p, hsa-miR-6841-3p, hsa-miR-6841-5p, hsa-miR-6842-3p, hsa-miR-6842-5p,
hsa-miR-6843-3p, hsa-miR-6844, hsa-miR-6845-3p, hsa-miR-6847-3p, hsa-miR-6847-5p, hsa-miR-6848-3p, hsa-miR-6849-3p, hsa-miR-6851-5p, hsa-miR-6852-3p, hsa-miR-6852-5p, hsa-miR-6853-3p, hsa-miR-6854-5p, hsa-miR-6855-3p, hsa-miR-6855-5p, hsa-miR-6856-3p, hsa-miR-6856-5p, hsa-miR-6857-3p, hsa-miR-6857-5p, hsa-miR-6858-3p, hsa-miR-6858-5p, hsa-miR-6859-3p, hsa-miR-6859-5p, hsa-miR-6860, hsa-miR-6862-3p, hsa-miR-6864-3p,
hsa-miR-6864-5p, hsa-miR-6865-3p, hsa-miR-6865-5p, hsa-miR-6866-3p, hsa-miR-6866-5p, hsa-miR-6867-5p, hsa-miR-6868-3p, hsa-miR-6870-3p, hsa-miR-6870-5p, hsa-miR-6871-3p, hsa-miR-6871-5p, hsa-miR-6873-3p, hsa-miR-6873-5p, hsa-miR-6874-5p, hsa-miR-6875-3p, hsa-miR-6875-5p, hsa-miR-6876-3p, hsa-miR-6876-5p, hsa-miR-6877-3p, hsa-miR-6878-3p, hsa-miR-6878-5p, hsa-miR-6879-5p, hsa-miR-6880-5p, hsa-miR-6881-3p, hsa-miR-6881-5p,
hsa-miR-6882-3p, hsa-miR-6882-5p, hsa-miR-6883-3p, hsa-miR-6883-5p, hsa-miR-6884-3p, hsa-miR-6884-5p, hsa-miR-6885-3p, hsa-miR-6885-5p, hsa-miR-6886-3p, hsa-miR-6887-3p, hsa-miR-6887-5p, hsa-miR-6889-3p, hsa-miR-6890-3p, hsa-miR-6890-5p, hsa-miR-6891-3p, hsa-miR-6891-5p, hsa-miR-6892-3p, hsa-miR-6893-3p, hsa-miR-6893-5p, hsa-miR-6895-3p, hsa-miR-6895-5p, hsa-miR-7-1-3p, hsa-miR-7-2-3p, hsa-miR-7-5p, hsa-miR-708-3p,
hsa-miR-708-5p, hsa-miR-7106-5p, hsa-miR-7107-3p, hsa-miR-7107-5p, hsa-miR-7108-3p, hsa-miR-7109-3p, hsa-miR-7109-5p, hsa-miR-711, hsa-miR-7110-3p, hsa-miR-7110-5p, hsa-miR-7111-3p, hsa-miR-7111-5p, hsa-miR-7112-3p, hsa-miR-7112-5p, hsa-miR-7114-3p, hsa-miR-7150, hsa-miR-7151-3p, hsa-miR-7152-5p, hsa-miR-7155-5p, hsa-miR-7156-3p, hsa-miR-7156-5p, hsa-miR-7157-3p, hsa-miR-7157-5p, hsa-miR-7158-3p, hsa-miR-7160-5p,
hsa-miR-7161-5p, hsa-miR-7162-3p, hsa-miR-7162-5p, hsa-miR-718, hsa-miR-744-3p, hsa-miR-744-5p, hsa-miR-7515, hsa-miR-758-3p, hsa-miR-758-5p, hsa-miR-759, hsa-miR-760, hsa-miR-761, hsa-miR-762, hsa-miR-764, hsa-miR-765, hsa-miR-766-3p, hsa-miR-766-5p, hsa-miR-767-3p, hsa-miR-767-5p, hsa-miR-769-3p, hsa-miR-769-5p, hsa-miR-7702, hsa-miR-7703, hsa-miR-7704, hsa-miR-7705,
hsa-miR-7706, hsa-miR-7843-3p, hsa-miR-7843-5p, hsa-miR-7844-5p, hsa-miR-7845-5p, hsa-miR-7847-3p, hsa-miR-7849-3p, hsa-miR-7851-3p, hsa-miR-7854-3p, hsa-miR-7856-5p, hsa-miR-7974, hsa-miR-7976, hsa-miR-7977, hsa-miR-7978, hsa-miR-8052, hsa-miR-8054, hsa-miR-8059, hsa-miR-8061, hsa-miR-8063, hsa-miR-8064, hsa-miR-8066, hsa-miR-8068, hsa-miR-8069, hsa-miR-8070, hsa-miR-8073,
hsa-miR-8078, hsa-miR-8079, hsa-miR-8080, hsa-miR-8082, hsa-miR-8083, hsa-miR-8084, hsa-miR-8085, hsa-miR-8089, hsa-miR-8485, hsa-miR-873-3p, hsa-miR-873-5p, hsa-miR-874-3p, hsa-miR-874-5p, hsa-miR-875-3p, hsa-miR-875-5p, hsa-miR-876-3p, hsa-miR-876-5p, hsa-miR-877-3p, hsa-miR-877-5p, hsa-miR-885-5p, hsa-miR-887-3p, hsa-miR-887-5p, hsa-miR-888-3p, hsa-miR-888-5p, hsa-miR-889-3p,
hsa-miR-889-5p, hsa-miR-890, hsa-miR-891a-3p, hsa-miR-891b, hsa-miR-892b, hsa-miR-892c-5p, hsa-miR-9-3p, hsa-miR-9-5p, hsa-miR-920, hsa-miR-922, hsa-miR-924, hsa-miR-92a-1-5p, hsa-miR-92a-2-5p, hsa-miR-92a-3p, hsa-miR-92b-3p, hsa-miR-92b-5p, hsa-miR-93-3p, hsa-miR-93-5p, hsa-miR-933, hsa-miR-936, hsa-miR-938, hsa-miR-939-3p, hsa-miR-939-5p, hsa-miR-940, hsa-miR-942-3p,
hsa-miR-942-5p, hsa-miR-943, hsa-miR-944, hsa-miR-95-3p, hsa-miR-95-5p, hsa-miR-9500, hsa-miR-96-5p, hsa-miR-98-3p, hsa-miR-98-5p, hsa-miR-99a-5p
